EPHB2 (EPH receptor B2)
Homo sapiens, KEA3, STRING.bind library

Content: physical partners from STRING

Interacting proteins (70):
A1BG-AS1, AP2A1, AP2A2, AP2B1, AP2M1, AP2S1, AQP1, ARHGEF7, BIRC6, BLK, CASK, CDC42, CLTA, CLTB, CLTC, CLTCL1, DLG5, DNM1, EFNA1, EFNA2, EFNA3, EFNA4, EFNA5, EFNB1, EFNB2,
EFNB3, EPHA1, EPHB1, EPS15, EPS15L1, FGR, FYN, GIT1, GRAP, GRAP2, GRAPL, GRB2, GRID2IP, GRIN1, HCK, IGDCC3, ITSN1, KALRN, L1CAM, LCK, LNX1, LYN, MAGI3, NCK1, NCK2,
NUMB, NUMBL, PAK1, PAK2, PAK3, PATJ, PDZD2, PICK1, PTK2, RAC1, RAC2, RAC3, RASA1, RGS3, SDCBP, SGK3, SRC, TIAM1, WASL, YES1
